Organism: Homo sapiens
Source: ChEA3 tissue library, fibroblast
Content: genes co-expressed with the factor in samples of this tissue

Co-expressed genes (300):
SCML2P2 AC005008.3 VN1R20P HCRTR2 HTR5A RP11-16F15.4 CXCR6 UBE2CP3 YRDCP2 DPYS RPS15AP7 AP000350.6 ZNF807P TLR1 RP11-180P8.5 AC009784.4 AE000660.4 GS1-304P7.1 RP11-460N20.4 RP11-116K4.1 RP11-169L17.5 RP5-901A4.4 RP4-665N4.4 AC006116.13 AC026954.6
PGBDF VEGFD BCRP6 PHB1P15 RPL31P13 RP11-350E12.4 RNF19BPY YRDCP1 RP5-878I13.2 RP11-317B7.2 AC010132.11 MOGAT1 HMGN2P38 DDX18P1 RP11-205A8.3 RP13-228J13.6 ALKAL2 MAP2K6 GPAA1P1 RP11-576C2.1 RPL21P3 RP11-861L17.2 OR7E109P INSL4 AC079753.5
INTS8 GPR52 SCN10A LYPLA2P2 ATP5PBP7 GRPEL2 RP13-210D15.8 GARIN5A RP4-620E11.4 RP11-142L1.3 RP11-341N2.5 CTD-2325A15.3 PPATP1 RP11-90H3.1 ANKDD1B AF186192.5 AC104651.2 FAM227B RP11-54I5.1 ZNF582 SLC16A8 RPL31P12 SYCE1L RP11-346C16.1 OR1H1P
IGLL3P RP11-615J4.4 ELMOD1 RP11-11A5.1 CCT7P1 EI24P1 RP3-340H11.2 ANKRD30BP1 SIM2 MRPS10P2 SDHCP3 RP11-447H19.2 CTC-447K7.1 SNRPGP12 NELFA SMPDL3A AC066692.3 CD101 ZAR1 FCF1P2 ZNF890P ZNF627 MCM8 ABCA4 DELE1
PCSK2 TMEM106B AC074033.1 RNPC3 RPL34P31 RHOF UTS2B PNRC2 MTCO1P28 FAM229A PRR13P2 CUL5 PCDHGC5 TCAF2P1 PRDM7 HPS3 ZNF791 CRBN NUDT16L2P ZFC3H1 NPEPPS AL136097.1 TCEA1 COP1P1 RP11-1281K21.2
MYOM2 RP11-10A2.1 RP11-363I22.3 LGALS8 SRP68P1 MRPL20P1 HUS1B POLR3KP2 THUMPD3P1 ZNF311 RP11-474L11.5 SIPA1L2 FBXO16 TUBB7P CTRC AC000077.2 NUDT17 OR2W6P TMEM39A RP11-1016B18.1 RP11-383F6.1 CYCSP39 CTD-2651B20.5 GPBP1L1 HLA-DOB
ENPP7P2 SRRM5 POLL RPL5P14 ZNF260 ZNF488 RAB3GAP2 AGO1 RP11-302F12.4 RP11-115A15.4 BCL11B FITM1 KHDC4 MAGOH2P RPL19P11 CH17-64J14.4 DPY19L1P2 SNX18P1Y SMIM31 AC090453.1 CEP57L1P1 RP11-564D11.3 ATP5F1AP8 CEP57 ARL2BPP4
SLC25A21 HSD3BP5 TNKS2 LINC01556 RP5-1132H15.3 GTF2A1L E2F5 PRDX1P1 AP000654.5 RAB42P1 RP11-348A7.1 RP11-753G20.2 DNAJC19P3 RFFL ABCA9 EIF4A1P8 FCHO2 HSPE1P4 RYKP1 IGSF23 RPL10P5 SATB1 BFSP2 TRIB1 ADAM17
RP11-934B9.3 POF1B FNBP1P1 ATF7IP2 YTHDF3 AC006077.4 RP13-313G19.2 ILDR1 ZNF549 RP11-333A23.1 SLC38A4 CEP68 AGRP GSPT2 RNF212 KRAS SLC25A27 TFAP4 AC026248.1 RP6-127F18.2 TCEAL2 TMX4 NUP54 TIA1 CTC-550B14.1
RPL17P22 ACP6 SPATA45 RP11-157L3.11 UGGT2 ATP5PBP4 ZNF514 ZMYM2 HBP1 RP4-713B5.2 MON2 DHX40P1 OR1J2 ZNF443 ARID4A NFE2L3P1 TMEM255A QKI RP11-775J23.2 RP11-798G7.4 PRAMENP ERICH3 MTAP LOC100421166 TRIM50
IPO11 FLT1P1 RP11-995C19.2 CROT FBXO25 ZNF639 C2orf69 RP11-573G6.2 AF111168.1 AL023806.1 RP1-91J24.1 CYP2F1 RP11-417N10.5 RP11-40G16.1 ZNF655 HIBADH PGAP1 RP3-417G15.1 AC069282.6 WAPL ANKRD49 SIGLEC9 EIF3E GARS1P1 RP11-279E1.1
FAM117B RUNX2 ATL2 HYDIN2 RP11-288K12.1 DHX40 KRT85 IREB2 EIF3L PHB1P12 RP11-723O4.6 RP11-963H1.1 ARHGAP12 MRRFP1 CCNJ NT5CP2 CDKL3 CTD-2049O17.1 KHDC1L RP11-184I16.3 ZNF16 PPP2R5E LIPI MRPS27 FUBP1

Transcription factor: ZBTB26 (zinc finger and BTB domain containing 26)
